Organism: Mus musculus
Source: miEAA, miRWalk Organs mature

microRNAs (2):
- mmu-miR-466h-5p
- mmu-miR-503-5p

microRNA set: Ovary
